# dendritic spine development

Organism: Bos taurus
Source: Gene Ontology annotations
Aspect: biological process
Evidence codes: IEA electronic annotation

The process whose specific outcome is the progression of the dendritic spine over time, from its formation to the mature structure. A dendritic spine is a protrusion from a dendrite and a specialized subcellular compartment involved in synaptic transmission.

Genes annotated directly: involved in, IEA (5):
- SLC12A5 (solute carrier family 12 member 5)
- EPHB1 (EPH receptor B1)
- SRGAP2 (SLIT-ROBO Rho GTPase activating protein 2)
- EPHB2 (EPH receptor B2)
- CAMK2A (calcium/calmodulin dependent protein kinase II alpha)

Further genes annotated to more specific terms (7):
SHANK1 DLG4 CDC42 ZNF365 DOCK10 CTNND2 WASL

Identifier: GO:0060996
Parent terms: is a anatomical structure development; part of dendrite development
Child terms with annotated genes: dendritic spine morphogenesis (8)
